eukaryotic
Homo sapiens, Harmonizome dataset GeneRIF Biological Term Annotations

Set type: biological term
Association: gene-biological term associations from literature-supported statements describing functions of genes
Measurement: association by literature curation

Genes (172):
ABCB6, ABCF1, ABCG2, ADAR, AGO2, AGT, ALKBH8, ASPH, ATF4, ATR, ATXN10, AURKB, BCL2, BLM, BMPR2, BRCA1, CASC3, CASP3, CCND1, CDC6, CDK11A, CDKN1A, CHKB, CMTM1, CMTM2,
CPE, CRYAB, CSF2, CSK, CSNK2A1, CYP11A1, CYP51A1, DEFA1, DIO2, DNMT3B, DOHH, DROSHA, DYNLL1, EEF1A1, EEF2, EEF2K, EGR1, EIF1, EIF1AX, EIF1AY, EIF2A, EIF2AK1, EIF2AK2, EIF2AK3, EIF2B5,
EIF2S1, EIF3A, EIF3C, EIF3D, EIF3E, EIF3F, EIF3H, EIF3K, EIF4A1, EIF4A2, EIF4A3, EIF4B, EIF4E, EIF4EBP1, EIF4EBP2, EIF4G1, EIF4H, EIF5, EIF5A, EIF5A2, EIF5B, ERBB2, ETF1, FDX1, FEN1,
FN1, FN3KRP, FPR1, G3BP1, GSPT1, GZMB, H4C1, HEXIM2, HMOX1, HNRNPL, HSPD1, HTL, IKBKG, IL6, ITGB1, KCNH2, KEAP1, KPNB1, KRT18, KRT8, KTN1, LARS1, LETM1, MAGOH, MCM2,
MIR145, MKNK1, MRAP, MRM2, MTOR, MUC1, MYC, MYOC, NAA60, NDRG1, NF2, NFKB1, NLGN4Y, NOM1, NOS2, NQO1, ORAI1, ORC4, PABPC1, PARP1, PARP2, PASK, PCF11, PCNA, PEAK1,
PEX6, PFKM, PKD2, POLA1, POLA2, POLD3, POLD4, PPP1CA, PPP1R2, PRAG1, PRIM1, PRIMPOL, PSMD4, PTEN, PTK2, RABAC1, RBM8A, RELA, RFC1, RHOXF2, RPL35, RPL7, RPLP2, RPS6KB1, SETMAR,
SLBP, SLC20A1, SLC20A2, SLC41A1, SMC5, SMC6, STC2, STIM1, STK25, SUMF1, TAF7, TAL1, TBL1Y, TOP2A, TSC1, TSC2, URM1, VCP, VRK2, XPO1, XPO5, ZBTB7A
